GO term: metallopeptidase activity
Species: Xenopus laevis
Database: Gene Ontology annotations
Description: Catalysis of the hydrolysis of peptide bonds by a mechanism in which water acts as a nucleophile, one or two metal ions hold the water molecule in place, and charged amino acid side chains are ligands for the metal ions.
Identifier: GO:0008237
Parent terms: is a peptidase activity
Child terms with annotated genes: metalloendopeptidase activity (122); metalloexopeptidase activity (54); metal-dependent deubiquitinase activity (6)
Aspect: molecular function
Evidence codes: IDA direct assay; IEA electronic annotation; ISS sequence or structural similarity

Genes annotated directly (3):
- adam10.S (ADAM metallopeptidase domain 10 S homeolog): enables, IEA; ISS
- brcc3.L (BRCA1/BRCA2-containing complex subunit 3 L homeolog): enables, IEA; ISS
- adam13.L (ADAM metallopeptidase domain 13 L homeolog): enables, IDA PMID:28829038; IDA (has input arid3a.L; has input pcdh8l.L) PMID:28829038; IEA

Genes annotated directly: enables, IEA (135):
- ace2.L (angiotensin converting enzyme 2 L homeolog)
- ace2.S (angiotensin converting enzyme 2 S homeolog)
- adam10.L (ADAM metallopeptidase domain 10 L homeolog)
- adam11.L (ADAM metallopeptidase domain 11 L homeolog)
- adam11.S (ADAM metallopeptidase domain 11 S homeolog)
- adam12.L (ADAM metallopeptidase domain 12 L homeolog)
- adam12.S (ADAM metallopeptidase domain 12 S homeolog)
- adam17.L (ADAM metallopeptidase domain 17 L homeolog)
- adam17.S (ADAM metallopeptidase domain 17 S homeolog)
- adam19.S (ADAM metallopeptidase domain 19 S homeolog)
- adam21.L (ADAM metallopeptidase domain 21 L homeolog)
- adam22.L (ADAM metallopeptidase domain 22 L homeolog)
- adam28.1l.L (ADAM metallopeptidase domain 28, gene 1 like L homeolog)
- adam28.L (ADAM metallopeptidase domain 28, gene 1 L homeolog)
- adam28.S (ADAM metallopeptidase domain 28, gene 1 S homeolog)
- adam9.2.L (ADAM metallopeptidase domain 9 gene 2 L homeolog)
- adam9.L (ADAM metallopeptidase domain 9 L homeolog)
- adam9.S (ADAM metallopeptidase domain 9 S homeolog)
- adamts1.L (ADAM metallopeptidase with thrombospondin type 1 motif 1 L homeolog)
- adamts1.S (ADAM metallopeptidase with thrombospondin type 1 motif 1 S homeolog)
- adamts10.L (ADAM metallopeptidase with thrombospondin type 1 motif 10 L homeolog)
- adamts12.L (ADAM metallopeptidase with thrombospondin type 1 motif 12 L homeolog)
- adamts14.L (ADAM metallopeptidase with thrombospondin type 1 motif 14 L homeolog)
- adamts14.S (ADAM metallopeptidase with thrombospondin type 1 motif 14 S homeolog)
- adamts15.L (ADAM metallopeptidase with thrombospondin type 1 motif 15 L homeolog)
- adamts15.S (ADAM metallopeptidase with thrombospondin type 1 motif 15 S homeolog)
- adamts16.L (ADAM metallopeptidase with thrombospondin type 1 motif 16 L homeolog)
- adamts17.S (ADAM metallopeptidase with thrombospondin type 1 motif 17 S homeolog)
- adamts18.L (ADAM metallopeptidase with thrombospondin type 1 motif 18 L homeolog)
- adamts19.L (ADAM metallopeptidase with thrombospondin type 1 motif 19 L homeolog)
- adamts2.S (ADAM metallopeptidase with thrombospondin type 1 motif 2 S homeolog)
- adamts3.S (ADAM metallopeptidase with thrombospondin type 1 motif 3 S homeolog)
- adamts4.L (ADAM metallopeptidase with thrombospondin type 1 motif 4 L homeolog)
- adamts4.S (ADAM metallopeptidase with thrombospondin type 1 motif 4 S homeolog)
- adamts5.L (ADAM metallopeptidase with thrombospondin type 1 motif 5 L homeolog)
- adamts5.S (ADAM metallopeptidase with thrombospondin type 1 motif 5 S homeolog)
- adamts6.S (ADAM metallopeptidase with thrombospondin type 1 motif 6 S homeolog)
- adamts7.L (ADAM metallopeptidase with thrombospondin type 1 motif 7 L homeolog)
- adamts8.L (ADAM metallopeptidase with thrombospondin type 1 motif 8 L homeolog)
- amz2.L (archaemetzincin-2 L homeolog)
- anpep.L (alanyl aminopeptidase, membrane L homeolog)
- anpep.S (alanyl aminopeptidase, membrane S homeolog)
- astl.L (astacin-like metallo-endopeptidase (M12 family) L homeolog)
- astl2b.L (astacin-like metallo-endopeptidase 2b L homeolog)
- astl2d.3.L (astacin-like metallo-endopeptidase 2d gene 3 L homeolog)
- astl2d.L (astacin-like metallo-endopeptidase 2d gene 1 L homeolog)
- astl2e.2.L (astacin-like metallo-endopeptidase 2 gene e2 L homeolog)
- astl2g.L (astacin-like metallo-endopeptidase 2g L homeolog)
- astl3a.L (astacin-like metallo-endopeptidase 3a gene 1 L homeolog)
- astl3c.L (astacin-like metallo-endopeptidase 3c L homeolog)
- bmp1.L (bone morphogenetic protein 1 L homeolog)
- bmp1.S (bone morphogenetic protein 1 S homeolog)
- cops5.L (COP9 signalosome subunit 5 L homeolog)
- cops5.S (COP9 signalosome subunit 5 S homeolog)
- cops6.S (COP9 signalosome subunit 6 S homeolog)
- dpp3.L (dipeptidyl-peptidase 3 L homeolog)
- dpp3.S (dipeptidyl-peptidase 3 S homeolog)
- ece1.L (endothelin converting enzyme 1 L homeolog)
- ece2.L (endothelin converting enzyme 2 L homeolog)
- ece2.S (endothelin converting enzyme 2 S homeolog)
- ecel1.L (endothelin converting enzyme-like 1 L homeolog)
- eif3f.S (eukaryotic translation initiation factor 3 subunit F S homeolog)
- eif3h.L (eukaryotic translation initiation factor 3 subunit H L homeolog)
- eif3h.S (eukaryotic translation initiation factor 3 subunit H S homeolog)
- enpep.L (glutamyl aminopeptidase L homeolog)
- enpep.S (glutamyl aminopeptidase S homeolog)
- erap1.L (endoplasmic reticulum aminopeptidase 1 L homeolog)
- lnpep.L (leucyl/cystinyl aminopeptidase L homeolog)
- lnpep.S (leucyl/cystinyl aminopeptidase S homeolog)
- lta4h.L (leukotriene A4 hydrolase L homeolog)
- lvrn.L (laeverin L homeolog)
- mep1a.L (meprin A subunit alpha L homeolog)
- mep1b.S (meprin A subunit beta S homeolog)
- mipep.L (mitochondrial intermediate peptidase L homeolog)
- mipep.S (mitochondrial intermediate peptidase S homeolog)
- mmel1.L (membrane metallo-endopeptidase-like 1 L homeolog)
- mmel1.S (membrane metallo-endopeptidase-like 1 S homeolog)
- mmp1.L (matrix metallopeptidase 1 L homeolog)
- mmp1.S (matrix metallopeptidase 1 S homeolog)
- mmp11.L (matrix metallopeptidase 11 L homeolog)
- mmp11.S (matrix metallopeptidase 11 S homeolog)
- mmp13.S (matrix metallopeptidase 13 S homeolog)
- mmp13l.L (matrix metallopeptidase 13 (collagenase 3) like L homeolog)
- mmp13l.S (matrix metallopeptidase 13 (collagenase 3) like S homeolog)
- mmp14.L (matrix metallopeptidase 14 L homeolog)
- mmp15.S (matrix metallopeptidase 15 S homeolog)
- mmp16.L (matrix metallopeptidase 16 L homeolog)
- mmp16.S (matrix metallopeptidase 16 S homeolog)
- mmp17.L (matrix metallopeptidase 17 L homeolog)
- mmp17.S (matrix metallopeptidase 17 S homeolog)
- mmp19.L (matrix metallopeptidase 19 L homeolog)
- mmp2.S (matrix metallopeptidase 2 S homeolog)
- mmp20.L (matrix metallopeptidase 20 L homeolog)
- mmp21.L (matrix metallopeptidase 21 L homeolog)
- mmp23b.L (matrix metallopeptidase 23B L homeolog)
- mmp23b.S (matrix metallopeptidase 23B S homeolog)
- mmp28.L (matrix metallopeptidase 28 L homeolog)
- mmp28.S (matrix metallopeptidase 28 S homeolog)
- mmp3.L (matrix metallopeptidase 3 L homeolog)
- mmp7.L (matrix metallopeptidase 7 L homeolog)
- mmp8.L (matrix metallopeptidase 8 L homeolog)
- mmp8.S (matrix metallopeptidase 8 S homeolog)
- mmp9.2.L (matrix metallopeptidase 9 gene 2 L homeolog)
- mmp9.2.S (matrix metallopeptidase 9 gene 2 S homeolog)
- mmp9.S (matrix metallopeptidase 9 gene 1 S homeolog)
- mpnd.S (MPN domain containing S homeolog)
- mysm1.L (Myb like, SWIRM and MPN domains 1 L homeolog)
- nln.L (neurolysin (metallopeptidase M3 family) L homeolog)
- npepps.L (aminopeptidase puromycin sensitive L homeolog)
- npepps.S (aminopeptidase puromycin sensitive S homeolog)
- pappa.L (pappalysin 1 L homeolog)
- pappa.S (pappalysin 1 S homeolog)
- phex.L (phosphate regulating endopeptidase X-linked L homeolog)
- phex.S (phosphate regulating endopeptidase X-linked S homeolog)
- prpf8.S (pre-mRNA processing factor 8 S homeolog)
- psmd14.S (proteasome 26S subunit, non-ATPase 14 S homeolog)
- psmd7.L (proteasome 26S subunit, non-ATPase 7 L homeolog)
- psmd7.S (proteasome 26S subunit, non-ATPase 7 S homeolog)
- rnpep.L (arginyl aminopeptidase (aminopeptidase B) L homeolog)
- rnpep.S (arginyl aminopeptidase (aminopeptidase B) S homeolog)
- rnpepl1.S (arginyl aminopeptidase (aminopeptidase B)-like 1 S homeolog)
- stambp.L (STAM binding protein L homeolog)
- stambp.S (STAM binding protein S homeolog)
- stambpl1.L (STAM binding protein like 1 L homeolog)
- stambpl1.S (STAM binding protein like 1 S homeolog)
- thop1.L (thimet oligopeptidase 1 L homeolog)
- thop1.S (thimet oligopeptidase 1 S homeolog)
- tll1.L (tolloid like 1 L homeolog)
- tll1.S (tolloid like 1 S homeolog)
- tll2.L (tolloid like 2 L homeolog)
- tll2l.L (tolloid like 2 like L homeolog)
- trhde.L (thyrotropin releasing hormone degrading enzyme L homeolog)
- trhde.S (thyrotropin releasing hormone degrading enzyme S homeolog)
- XB5949052.L (high choriolytic enzyme 2 L homeolog)
- XB990656.L (provisional ortholog of ADAM metallopeptidase domain 9 L homeolog)

Further genes annotated to more specific terms (73):
- spg7.L (spastic paraplegia 7 (pure and complicated autosomal recessive) L homeolog)
- cpz.S (carboxypeptidase Z S homeolog)
- afg3l1.S (AFG3-like AAA ATPase 1 S homeolog)
- atp23.L (ATP23 metallopeptidase and ATP synthase assembly factor homolog L homeolog)
- cpa6.L (carboxypeptidase A6 L homeolog)
- pepd.S (peptidase D S homeolog)
- agbl5.S (AGBL carboxypeptidase 5 S homeolog)
- cpn1.S (carboxypeptidase N subunit 1 S homeolog)
- pmpca.L (peptidase (mitochondrial processing) alpha L homeolog)
- metap1d.L (methionyl aminopeptidase type 1D (mitochondrial) L homeolog)
- cpa6.S (carboxypeptidase A6 S homeolog)
- metap1.S (methionyl aminopeptidase 1 S homeolog)
- nrdc.L (nardilysin convertase L homeolog)
- cpo.3.L (carboxypeptidase O gene 3 L homeolog)
- agtpbp1.L (ATP/GTP binding carboxypeptidase 1 L homeolog)
- cpm.S (carboxypeptidase M S homeolog)
- cpb2.L (carboxypeptidase B2 L homeolog)
- mmp15.L (matrix metallopeptidase 15 L homeolog)
- cpq.L (carboxypeptidase Q L homeolog)
- ide.S (insulin degrading enzyme S homeolog)
- cndp2.L (CNDP dipeptidase 2 (metallopeptidase M20 family) L homeolog)
- cpe.L (carboxypeptidase E L homeolog)
- yme1l1.L (YME1 like 1 ATPase L homeolog)
- pmpca.S (peptidase (mitochondrial processing) alpha S homeolog)
- pepd.L (peptidase D L homeolog)
- metap2.L (methionyl aminopeptidase 2 L homeolog)
- cpxm2.S (carboxypeptidase X (M14 family), member 2 S homeolog)
- nrdc.S (nardilysin convertase S homeolog)
- metap2.S (methionyl aminopeptidase 2 S homeolog)
- cpxm2.L (carboxypeptidase X (M14 family), member 2 L homeolog)
- xpnpep3.L (X-prolyl aminopeptidase 3, mitochondrial L homeolog)
- cndp1.L (carnosine dipeptidase 1 (metallopeptidase M20 family) L homeolog)
- cpo.L (carboxypeptidase O gene 1 L homeolog)
- cpo.2.L (carboxypeptidase O gene 2 L homeolog)
- cpa1.L (carboxypeptidase A1 L homeolog)
- lap3.L (leucine aminopeptidase 3 L homeolog)
- agbl5.L (AGBL carboxypeptidase 5 L homeolog)
- aebp1.L (AE binding protein 1 L homeolog)
- agbl1.S (AGBL carboxypeptidase 1 S homeolog)
- npepl1.L (aminopeptidase like 1 L homeolog)
- agbl1.L (AGBL carboxypeptidase 1 L homeolog)
- mbtps2.L (membrane bound transcription factor peptidase, site 2 L homeolog)
- trabd2b.L (Trab domain containing 2B L homeolog)
- oma1.S (OMA1 zinc metallopeptidase S homeolog)
- sprtn.S (SprT-like N-terminal domain S homeolog)
- ide.L (insulin degrading enzyme L homeolog)
- trabd2b.S (Trab domain containing 2B S homeolog)
- cpxm1.L (carboxypeptidase X (M14 family), member 1 L homeolog)
- cpd.L (carboxypeptidase D L homeolog)
- pmpcb.L (peptidase (mitochondrial processing) beta L homeolog)
- cpe.S (carboxypeptidase E S homeolog)
- pitrm1.L (pitrilysin metallopeptidase 1 L homeolog)
- agbl2.L (AGBL carboxypeptidase 2 L homeolog)
- ybey.L (ybeY metalloendoribonuclease L homeolog)
- afg3l2.L (AFG3-like AAA ATPase 2 L homeolog)
- metap1.L (methionyl aminopeptidase 1 L homeolog)
- npepl1.S (aminopeptidase like 1 S homeolog)
- cndp2.S (CNDP dipeptidase 2 (metallopeptidase M20 family) S homeolog)
- nudt16.L (nudix hydrolase 16 L homeolog)
- zmpste24.L (zinc metallopeptidase STE24 L homeolog)
- cpa1.S (carboxypeptidase A1 S homeolog)
- cpm.L (carboxypeptidase M L homeolog)
- agtpbp1.S (ATP/GTP binding carboxypeptidase 1 S homeolog)
- xpnpep1.L (X-prolyl aminopeptidase 1L homeolog)
- xpnpep2.L (X-prolyl aminopeptidase (aminopeptidase P) 2, membrane-bound L homeolog)
- yme1l1.S (YME1 like 1 ATPase S homeolog)
- naalad2.L (N-acetylated alpha-linked acidic dipeptidase 2 L homeolog)
- cpb2.S (carboxypeptidase B2 S homeolog)
- cpb1.S (carboxypeptidase B1 S homeolog)
- pmpcb.S (peptidase (mitochondrial processing) beta S homeolog)
- ermp1.L (endoplasmic reticulum metallopeptidase 1 L homeolog)
- aopep.L (aminopeptidase O (putative) L homeolog)
- rce1.S (Ras converting CAAX endopeptidase 1 S homeolog)
